# LU-135

Organism: Homo sapiens
Source: Harmonizome dataset COSMIC Cell Line Gene Mutation Profiles
Set type: cell line
Association: gene-cell line associations by mutation of gene in cell line
Measurement: gene mutation by data aggregation

A immortal human cell line cell that has the characteristics: Small cell carcinoma, variant type (Cell Line Ontology, CLO_0050030)

Genes (660):
ABCA13 ABCA2 ABCB5 ABCB8 ABCC11 ABCC5 ABCC6 ABI1 ACAD8 ACSM5 ADAM18 ADAM2 ADAM30 ADAMTS12 ADCY10 ADCY8 ADRA1A ADRB1 ADSS1 AFG2A AHRR AK5 AKAP13 ALG14 ALOX15B
AMER3 ANK1 ANKFN1 ANKRD17 ANKRD24 ANKRD36 ANKRD36C ANKRD52 ANKRD55 AP3D1 AP5Z1 APPBP2 ARB2A ARFGAP1 ARFGAP3 ARHGAP35 ARHGEF26 ARHGEF38 ARPC1A ASIC5 ASPM ASTN1 ATAD3B ATF7IP ATG2B
ATG4B ATP10B ATP1A2 ATP1A4 ATRNL1 AXIN1 BAG2 BAP1 BBS9 BCLAF1 BCO1 BIRC6 BMAL2 BMP1 BMPER BMPR2 BOD1L1 BRCA1 BROX BSN CACNA1A CACNA1C CACNA1E CACNA1G CACNA2D1
CACNB1 CATSPER4 CCAR2 CCDC144A CCDC154 CCDC157 CCDC163 CCDC89 CD3G CDH20 CDK18 CDK5RAP1 CDR2 CELSR2 CEP152 CEP192 CEP72 CERKL CFHR5 CHCHD3 CHD7 CHRD CHTOP CIMIP2A CIT
CLCNKB CLDN12 CLEC3A CLIC5 CLIP1 CLTCL1 CMPK2 CMTM2 CNKSR2 CNNM4 CNTNAP3 CNTNAP5 COL11A2 COL22A1 COL5A3 COL9A2 CPAMD8 CPQ CRTAC1 CRYGA CSMD1 CSMD2 CTNNA1 CTSB CUBN
CWH43 CYP2A13 CYP4A22 CYP4Z1 CYTIP DACT1 DAPK1 DCAF4L2 DCHS1 DCHS2 DDB2 DDX59 DDX60 DFFB DHRS4 DHX30 DIO3 DIP2C DIS3 DISC1 DLL4 DMBT1 DNAAF2 DNAH14 DNAH7
DNAJB8 DNMT3L DOCK6 DOT1L DPP10 DPP6 DSEL DSP DUSP13B E2F3 EARS2 EDC4 EEF2 EFL1 EGLN1 EML6 ENGASE ENPP6 ENTR1 EP300 EPX ERBB4 EVC EXD1 EXT1
FABP9 FAM120B FAM131A FAM135B FAM161B FAM199X FANCB FASTKD5 FAT3 FBXO10 FBXO39 FBXW7 FCN2 FCRL5 FGFR1OP2 FLG FLRT2 FMN2 FOCAD FOXJ2 FPGT FRG2C FRMPD4 FSCB FSD1
FSTL4 FZD8 GABRA6 GABRR1 GALNS GALR1 GASK1A GATA3 GBP5 GIMAP5 GIMAP6 GLG1 GLRA3 GNA15 GOLGA8H GOLIM4 GPATCH4 GPHN GRIK3 GRM8 GSDME GTPBP3 HABP4 HAUS5 HDAC9
HECTD1 HEMK1 HIF1A HIVEP1 HK2 HOXA11 HRNR HS3ST4 HSPG2 HYDIN IBTK IFNAR1 IFNAR2 IGF2R IGFLR1 IGFN1 IGSF11 IKBKE INTS2 ITGAL ITPKB JAKMIP3 JPT1 KALRN KDM3B
KEL KIAA1143 KIAA1549 KIAA1671 KIDINS220 KIF13B KIF24 KIF2B KIR2DS4 KLHL14 KMT2C KRTAP10-2 KRTAP10-9 KRTAP13-2 KRTAP13-4 KRTAP26-1 KRTAP5-10 KRTAP5-3 LAMA2 LAMA4 LAMA5 LAMP1 LAMTOR5 LCE3E LDHA
LHCGR LIMD1 LONRF3 LOXL3 LPO LRGUK LRP2 LRRC42 LRRC4C LRRC7 LSAMP LTBP2 LTBP4 MADD MAEL MAG MAGEC3 MAPK6 MARCKS MBD2 MBD3L1 MCM3AP MED14 MFHAS1 MFSD2A
MGA MIOX MMD2 MMP16 MNT MOCS1 MRGPRE MRPL15 MTIF2 MTOR MTUS1 MUC16 MUC21 MUC4 MUC5AC MUC5B MVD MYCBP2 MYH13 MYH7 MYH7B MYH9 MYO1A MYO1F MYO7A
MYO7B MYOC MYOCD MYOM3 MYPN NAGLU NAP1L2 NARS1 NAT1 NEB NEBL NEFM NIPBL NLGN4Y NLRP4 NLRP9 NOD2 NOL8 NOM1 NOTCH2NLA NPPA NUDT12 OAS3 OBSCN OGT
OLFM2 OLFM3 OR10H2 OR10J5 OR2AG1 OR2L3 OR2M2 OR2S2 OR2T6 OR4D11 OR4K13 OR4M1 OR4Q3 OR52E6 OR52R1 OR5D14 OR5D18 OR6C2 OR7A5 OR8H3 OR8I2 OR9I1 ORAI1 OSR2 OTOF
OTOGL OTUD6A OVOL3 PABPC3 PAM PAPPA2 PARL PAX3 PCDHA8 PCDHB11 PCDHB3 PCDHB4 PCDHB8 PCNX2 PCSK5 PDCD11 PDE11A PER1 PGBD1 PGK2 PHF5A PHKB PHLPP2 PIDD1 PIGB
PIK3R5 PIP5K1B PKD1 PLA2G7 PLEC PLIN5 PLXNA2 PLXNA3 PLXNA4 PLXNB2 POTEA PPEF2 PPP3CA PPP6R3 PRAME PRAMEF11 PRDM5 PRELID3A PRKAR1A PRKDC PRKN PRND PRODH PROM2 PROX1
PRPF3 PRPF8 PRR5L PRSS23 PSPH PTCHD3 PTGIS PTK2B PTPN5 PTPRH PUS10 PVRIG PYCR2 PZP R3HDM1 RAB11FIP5 RAB6B RABGAP1L RABGGTA RABIF RAD21 RAP1GDS1 RB1 RBFOX2 RBM8A
RBMXL3 REEP5 REG1A REM2 RFPL2 RFX4 RFX7 RIMS4 RMI1 RNASEL RNF111 RNF152 RNF214 ROCK2 ROR2 RRP1B RRP36 RSAD1 RTP3 RYR2 SAV1 SBDS SCAF11 SCAP SCARA3
SCMH1 SCN8A SCUBE3 SEC16B SEPTIN2 SEPTIN6 SEZ6L SF3B1 SF3B2 SFMBT2 SGSM3 SHC3 SHROOM3 SIGLEC5 SIPA1L3 SIRT4 SLC12A5 SLC17A1 SLC17A6 SLC23A3 SLC24A2 SLC24A4 SLC25A37 SLC25A40 SLC2A10
SLC2A7 SLC30A10 SLC37A2 SLC39A12 SLC44A5 SLC4A2 SLX4 SMTN SNAPC4 SOX11 SPAG17 SPATA31D1 SPATA31D4 SPATS2L SPEF2 SPEN SPG11 SPTA1 SPTBN5 SQSTM1 SRSF11 SS18L1 SSX2IP STK31 STYXL2
SUN3 SVOPL SYF2 SYNE2 SYTL1 TACC2 TAF15 TAF8 TAMALIN TARS2 TBC1D8B TBC1D9 TBX15 TBX6 TCHHL1 TDRD6 TEK TEKT2 TEP1 TEX101 TG TGM1 THNSL2 THRAP3 THSD7A
TIMM8A TLN2 TM4SF18 TMEM132A TMEM132B TMEM132C TMEM234 TMEM86B TMX4 TNFAIP6 TNFSF10 TNR TOP2B TOP3B TP53 TP53TG5 TRAT1 TRIM17 TRIM35 TRIM42 TRIM47 TRIM58 TRIM74 TRPC3 TRPC5
TRPM7 TRPS1 TRPV6 TSPEAR TSSK6 TTC27 TTLL8 TTN TTR TUBB2A TYK2 UAP1 UGT2B10 UNC13C UNC5B UNC80 URB1 USH2A USP19 USP36 USP37 UTP14A UTS2B UXS1 VAV3
VAX2 VDAC2 VMO1 VPS13D VPS4A VPS4B VRTN VTI1B VWA2 WASHC5 WDR33 WDR70 WDR72 WDR81 WNT2 WNT9B XKR3 XKR5 YEATS2 ZBBX ZBTB47 ZBTB8B ZC3H13 ZCCHC13 ZFAT
ZFHX4 ZFP37 ZFYVE9 ZKSCAN1 ZMYND8 ZNF100 ZNF189 ZNF223 ZNF227 ZNF236 ZNF263 ZNF274 ZNF281 ZNF324B ZNF416 ZNF418 ZNF440 ZNF480 ZNF524 ZNF526 ZNF546 ZNF621 ZNF623 ZNF625 ZNF630
ZNF688 ZNF721 ZNF729 ZNF793 ZNF808 ZNF841 ZNF845 ZPBP2 ZSCAN18 ZSCAN20
